abnormal circulating glucose level
Mus musculus (genes given as human orthologs), Harmonizome dataset MPO Gene-Phenotype Associations

any anomaly in the concentration in the blood of the major monosaccharide of the body (Mammalian Phenotype Ontology, MP_0000188)

Link: http://www.informatics.jax.org/searches/Phat.cgi?id=MP:0000188
Set type: phenotype
Association: gene-phenotype associations from phenotyping studies of knockout mice
Measurement: association by various assays depending on phenotype

Genes (448):
PDCD1LG2, ABCG1, ADORA2B, PRKDC, NR2C2, GTPBP2, ZMPSTE24, MARK2, PPP1R3B, WFS1, PREX2, CDKAL1, ICAM1, ADRA2A, IGFBP3, TLR3, IFT88, CRTC1, HERPUD1, PGR, PRF1, CORT, PPARA, CDO1, PRKAA2,
FABP4, SLC5A1, HADH, MGAT2, MAPK14, NMNAT1, GCG, GPER1, BRD2, CIITA, FGFR2, SCD, GAD2, SIRT3, BBS4, TLR2, ERCC1, PTP4A3, CEBPA, BMP4, ITGB2, UBE3B, PRKCI, SCTR, H6PD,
PHIP, DDR2, SLC2A2, RTN2, CXCL14, RMI1, HMGN3, SMOC1, SLC25A13, APOE, FAH, THRA, IFT80, CTSS, VGF, GLIS3, ERO1B, MIR375, INHBA, GHRHR, AQP7, PARVB, ACADVL, GHSR, CSF2,
BACH2, SLC16A2, APOC3, SLC30A8, POLG, WRN, MIR184, BAG3, RETN, CEP19, CLCN3, GPR12, PTPN1, PDE10A, NR1H4, SLC25A4, CREBBP, GBE1, HADHA, IRS1, BMAL1, MECOM, ACADS, LPIN1, TBX19,
IKBKE, ADCYAP1, FGF23, GCK, EDN2, KLF15, GCGR, SIDT2, INSR, KDM3A, PHOX2A, CTSB, NUAK2, LDHA, WWOX, ZBTB20, NPC1L1, PFKM, ACADM, PITPNA, TRAF3, JAK1, TCF7L2, PIK3CB, GPC3,
INSL5, CEBPB, MAP3K1, IL4, LRP6, SERPINE1, STAT3, SIRT6, RNF213, CPE, EPM2A, ATN1, MPG, PHF20, SIK3, ST3GAL5, SQSTM1, SNRPN, C3, SYK, GNAO1, MARK4, GIPR, PRKAB2, RIMS2,
CRH, CD36, PTTG1, TNF, CHRM3, ABCC9, OXCT1, KCNB1, FABP5, CBX6, BGLAP, CTSV, HMGB1, SCG5, CINP, E2F1, MYD88, RNF183, OSMR, ESR1, EIF2S1, ARRDC3, MAGEL2, ABHD5, PLSCR3,
OCA2, AKT2, STEAP3, TRH, GNMT, RPE65, ACER1, PDK4, SEC61A1, HTR2C, G6PC1, MTARC2, TBC1D4, INPP5K, JAM3, PLA2G1B, NR1I3, PARG, EPM2AIP1, PANK1, RPH3AL, CYP19A1, BAD, GLP1R, ESR2,
SOCS7, RRAGA, STK11, RGS10, MC2R, BSCL2, GPR26, CRBN, CTHRC1, NEUROG3, SPTB, SLC37A4, AVPR2, DBH, ELMO1, GGA1, GPR68, PPARG, DECR1, SEC23B, HPRT1, HNF1A, MIR378A, KISS1R, ATXN2,
PRLHR, CAV1, CD33, MAFA, OPRM1, INPPL1, ENTPD5, NCOR2, PPM1L, KCNJ11, NPY6RP, GSK3B, EIF4EBP1, GGA3, PCSK1, RBM4B, NSUN2, CPT1A, DBN1, RUNX3, DNAJC19, NOS3, MAPKAPK2, BCAT2, HIF1A,
HELLS, ATF4, MAPK13, SYTL4, XPNPEP1, DNAJC5G, RPS6KA3, PCK1, FOXA1, LMNA, RETREG3, PDX1, PRADC1, KLB, TXNIP, SLC2A4, PNPLA2, ABCC8, CPT1C, STEAP4, MGMT, SIM1, MEN1, LCLAT1, EIF2AK3,
ARX, SUCO, TGM2, SAMD4A, UBR1, AGER, FFAR4, ALMS1, NCOA5, SLC9B2, PDYN, GPI, LEP, CRTC2, DGAT2, LDLR, IGF1, RBM4, NPBWR1, IRS4, STXBP3, TRIP10, GNAS, NCOA3, UCP3,
SLC13A5, GYS2, ANGPTL6, G6PC2, HIF1AN, HSD11B1, GGA2, POMC, CIDEC, PTF1A, WDTC1, TERF2IP, MSTN, ACTB, UMOD, MARK3, SH2B1, SENP2, SLC27A5, IL6, TRHR, RRM2B, KMT2B, SLC22A5, GHRL,
GPRC6A, P2RX6, CLOCK, TNKS, SOCS2, ELMOD1, INS, SPP1, IDE, IRS2, SLC5A2, SLC20A2, ACACB, AGPAT2, PTHLH, RARRES2, COL5A3, CYB5R4, KMT5B, FTO, CABP1, HADHB, PIK3R2, PPP3CA, AGAP2,
ALX3, MGAT4A, SLX4, NMUR2, GHR, MAPK8, NOS2, VTCN1, APOA2, JUND, SGMS2, FGF21, ADIPOR1, BBS5, AKAP9, ATP8A2, DNAJC3, IL10RB, RPS6KB1, NFE2L2, ITPRID2, HLTF, STAT4, FFAR1, CCL13,
ACADL, ADIPOR2, VIPR1, ASIP, ADRA1B, LEPR, SLC12A1, NQO1, MYO7A, TLR4, NMU, PCSK2, ACSS1, GPR39, SGMS1, NRCAM, PPARGC1A, COL1A1, TBKBP1, NPY1R, RNASE10, MC4R, NACAD, LIPE, TBC1D1,
BBS12, ACOT11, CDK4, UCP2, CXCR3, P2RY13, WHRN, RAPGEF3, MBOAT4, NOCT, USH1C, ILDR2, MYBBP1A, CNOT3, MBD5, NKX2-2, SPNS2, GATM, MACROD2, HRH3, FGL1, CIDEA, FABP3, CTF1, TWIST2,
KL, PPARD, NAGK, ONECUT1, MLXIPL, PIK3R1, GCKR, F10, CES1, NAMPT, CDH23, DGAT1, FOXO1, CYB561, ADIPOQ, SSTR5, SERTAD2, CACNA1E, SOD2, CCDC80, AGL, DERL2, NEUROD1
